membrane to membrane docking
Canis lupus familiaris, Gene Ontology annotations

The initial attachment of a membrane to a target membrane, mediated by proteins protruding from the two membranes. Docking requires only that the membranes come close enough for the proteins to interact and adhere.

Identifier: GO:0022614
Synonyms: membrane-membrane docking
Parent terms: is a membrane docking
Aspect: biological process
Evidence codes: IEA electronic annotation

Genes annotated directly (1):
- EZR (ezrin): involved in, IEA
